outward rectifier potassium channel activity
Xenopus laevis, Gene Ontology annotations

Enables the transmembrane transfer of a potassium ion by an outwardly-rectifying voltage-gated channel. An outwardly rectifying current-voltage relation is one where at any given driving force the outward flow of K+ ions exceeds the inward flow for the opposite driving force.

Identifier: GO:0015271
Parent terms: is a voltage-gated potassium channel activity
Child terms with annotated genes: A-type (transient outward) potassium channel activity (2)
Aspect: molecular function
Evidence codes: ISS sequence or structural similarity

Genes annotated directly (1):
- kcnq1.L (potassium channel, voltage gated KQT-like subfamily Q, member 1 L homeolog): enables, ISS

Further genes annotated to more specific terms (2):
kcnd1.S, kcnd3.L
